Organism: Homo sapiens
Source: ChEA3 tissue library, other lower GI
Content: genes co-expressed with the factor in samples of this tissue

Co-expressed genes (300):
CCDC122, ZNF791, ZNF793, ZNF766, ZBTB8A, ZNF844, YIPF4, ZNF431, USP8, ZBTB25, PTGR2, MPV17L, DNAL1, ZNF26, TAF1D, HSPA4L, ZNF430, CACNA1A, FAM221A, SIRT5, SENP7, ATXN3, MCF2L2, FBXL20, DDX46,
EFCAB11, GABPB2, RASGRP3, NPFFR1, ARID4B, TOGARAM2, EXPH5, CRYZL1, FAM227A, GTF2H2, WDR31, RNF115, DDX50P1, CD200, AP4S1, ZNF283, ZBTB8B, ZNF347, ZNF8, ZNF611, C15orf40, ZNF397, CREG2, GLB1L3, SLC35E3,
NEMF, UEVLD, KIR3DX1, VASH2, ZNF891, TRIM72, PGBD4, PLEKHD1, HELB, ZNF713, OR7D2, RNF170, ZNF383, ODF2L, RPS6KA5, ZNF100, RSPH3, RNPC3, DRC8, SGK3, MDM4, PRP4K, MTA3, TMEM192, LYRM7,
C6orf163, CFAP97D1, ZNF101, NUGGC, RBM39, ZNF674, LRRC69, ZNF527, ZNF273, AFG2A, ZNF714, TTLL7, RSKR, TVP23C, RASEF, HOOK3, ZNF426, ANKRD12, LRRC57, NEK5, SAG, ZNF556, EBPL, ECD, TUBD1,
CSPP1, TSPAN10, ZNF7, SLTM, ACBD7, BDP1, ZNF429, TSLIG3C, RP5-1000K24.2, ZNF157, GPALPP1, TMEM161B, HNRNPA1P54, TRAPPC2, HINFP, RSBN1L, ZNF268, RP11-229P13.2, ZNF675, ZNF529, C17orf75, AHI1, AK9, PNPT1, DPPA4,
SLC4A8, RPP14, MTDH, LARP1B, MGC2752, ZNF567, EXOSC6, PPFIA1, CEP76, TMEM266, CTD-2245F17.3, SPEF2, ZNF99, ZNF677, ZNF562, ZNF439, DRC9, SREK1, ZNF382, SEH1L, KIF6, ZNF471, SMIM14, ZNF583, GSTO2,
FBXL2, CFAP251, ZNF708, FRA10AC1, SGO2, PCDHA10, ZNF320, KLRD1, GOSR1, SPICE1, TMEM213, ZNF726, PEX26, AP005901.1, ZNF554, FCF1, ZNF546, AC073065.3, RSRC2, MORN3, ZNF486, CCDC90B, YTHDC1, ATAD5, TAS2R4,
ABCA13, AC016712.1, PRXL2C, MTFMT, MRPS17P1, GPATCH2, CTD-2026D20.3, TMEM67, NANOG, ZNF829, SFXN2, CCDC191, CRPPA, ZNF440, SHTN1, CCDC30, UTP15, PPM1K, CSPG4P12, DUSP28, CTD-2521M24.4, MTO1, TADA2A, ZNF234, LLPH,
AK7, DNAH5, ZFP14, TSGA10, PTPN2, ZNF419, AGO3, ZNF490, PCBD2, PAAF1, METTL2B, TBCCD1, XPNPEP3, RHEX, IFT54, PPIG, GSTCD, RP11-307A17.2, SCN1A, MANSC1, MDM2, MLANA, RP11-648O15.1, RBM25, CRX,
FAM161A, CFAP221, DHFR2, WDR12, POLN, ZNF616, PDE6A, PRRG4, ZNF681, CEP126, ESYT3, NUBPL, RBBP6, CEP57L1, PPP2R3C, MYLK3, DCDC2, ORC6, FBXO22, SCAND2P, DZANK1, RAD51D, CA5A, DENND2C, LRCH3,
CYP1A2, AC063976.7, SCAI, KIF3A, DISP2, MCPH1, MIGA1, PHACTR4, CA5B, ANKRD36B, CFAP263, OLA1P3, ZNF626, NPHP1, DNAJC24, RP4-701O16.5, NMNAT1, ZNF619, TRIM13, OTUD7B, ETFBKMT, KCNJ6, RPGR, FRMD4B, SNX22,
ALG11, TNFRSF9, SYAP1, QTMAN, TCF23, UPF2, ZNF302, PRPF38B, ZNF70, IHO1, GCNA, DCDC1, IFT74, ZNF605, ZMYND8, IFT56, HYKK, ARL17B, CYP20A1, DMAC2L, GRK4, ZNF396, GJC1, RIMS2, ZNHIT6

Transcription factor: ZNF506 (zinc finger protein 506)
